Organism: Drosophila melanogaster
Source: FlyBase metabolic pathways

Tricarboxylic acid (tca) cycle (17):
ScsbetaG, SdhA, CG5214, Dld, SdhD, kdn, SdhB, Idh3g, mAcon1, Idh3b, Scsalpha1, Idh3a, ScsbetaA, SdhC, Mdh2, Fum1, Ogdh

Malate-aspartate shuttle (6):
aralar1, CG1907, Got1, Got2, Mdh1, Mdh2

Pyruvate decarboxylation to acetyl-coa (10):
- CG3626 (uncharacterized protein)
- CG9396 (uncharacterized protein)
- CG9399 (uncharacterized protein)
- Dld
- Mpc1 (Mitochondrial pyruvate carrier)
- muc (midline uncoordinated)
- Pdha (Pyruvate dehydrogenase E1 alpha subunit)
- Pdhb (Pyruvate dehydrogenase E1 beta subunit)
- Pdk (Pyruvate dehydrogenase kinase)
- Pdp (Pyruvate dehydrogenase phosphatase)

Glycerophosphate shuttle (3):
Gpdh1, Gpo1, porin

Oxidative phosphorylation (89):
- ND-ACP (NADH dehydrogenase (ubiquinone) acyl carrier protein)
- ND-MWFE (NADH dehydrogenase (ubiquinone) MWFE subunit)
- ND-AGGG (NADH dehydrogenase (ubiquinone) AGGG subunit)
- ATPsynO (ATP synthase, oligomycin sensitivity conferring protein)
- SdhC (Succinate dehydrogenase, subunit C)
- ND-MNLL (NADH dehydrogenase (ubiquinone) MNLL subunit)
- COX7B (Cytochrome c oxidase subunit 7B)
- mt:ND3 (mitochondrial NADH-ubiquinone oxidoreductase chain 3)
- RFeSP (Rieske iron-sulfur protein)
- ND-B14.5A (NADH dehydrogenase (ubiquinone) B14.5 A subunit)
- levy (levy)
- ND-B16.6 (NADH dehydrogenase (ubiquinone) B16.6 subunit)
- COX5B (Cytochrome c oxidase subunit 5B)
- ND-15 (NADH dehydrogenase (ubiquinone) 15 kDa subunit)
- ND-13A (NADH dehydrogenase (ubiquinone) 13 kDa A subunit)
- ND-19 (NADH dehydrogenase (ubiquinone) 19 kDa subunit)
- mt:Cyt-b (mitochondrial Cytochrome b)
- UQCR-Q (Ubiquinol-cytochrome c reductase ubiquinone-binding protein)
- ND-75 (NADH dehydrogenase (ubiquinone) 75 kDa subunit)
- UQCR-C1 (Ubiquinol-cytochrome c reductase core protein 1)
- COX7AL2 (Cytochrome c oxidase subunit 7A-like 2)
- ATPsynC (ATP synthase, subunit C)
- ND-20 (NADH dehydrogenase (ubiquinone) 20 kDa subunit)
- ATPsynCF6 (ATP synthase, coupling factor 6)
- ND-B14.5B (NADH dehydrogenase (ubiquinone) B14.5 B subunit)
- ATPsynE (ATP synthase, subunit E)
- ND-13B (NADH dehydrogenase (ubiquinone) 13 kDa B subunit)
- mt:ND1 (mitochondrial NADH-ubiquinone oxidoreductase chain 1)
- ND-24 (NADH dehydrogenase (ubiquinone) 24 kDa subunit)
- ATPsynG (ATP synthase, subunit G)
- ND-39 (NADH dehydrogenase (ubiquinone) 39 kDa subunit)
- cype (cyclope)
- ND-B14.7 (NADH dehydrogenase (ubiquinone) B14.7 subunit)
- UQCR-6.4 (Ubiquinol-cytochrome c reductase 6.4 kDa subunit)
- ND-30 (NADH dehydrogenase (ubiquinone) 30 kDa subunit)
- ND-ASHI (NADH dehydrogenase (ubiquinone) ASHI subunit)
- ND-B18 (NADH dehydrogenase (ubiquinone) B18 subunit)
- ATPsynD (ATP synthase, subunit D)
- UQCR-14 (Ubiquinol-cytochrome c reductase 14 kDa subunit)
- mt:CoII (mitochondrial Cytochrome c oxidase subunit II)
- Cyt-c1 (Cytochrome c1)
- ND-B17 (NADH dehydrogenase (ubiquinone) B17 subunit)
- ATPsynbeta (ATP synthase, beta subunit)
- ND-18 (NADH dehydrogenase (ubiquinone) 18 kDa subunit)
- Neb-cGP (Neb-cGP)
- UQCR-11 (Ubiquinol-cytochrome c reductase 11 kDa subunit)
- CG40472 (uncharacterized protein)
- COX8 (Cytochrome c oxidase subunit 8)
- NP15.6 (NP15.6)
- sun (stunted)
- ND-49 (NADH dehydrogenase (ubiquinone) 49 kDa subunit)
- ND-B15 (NADH dehydrogenase (ubiquinone) B15 subunit)
- SdhB (Succinate dehydrogenase, subunit B (iron-sulfur))
- mt:CoI (mitochondrial Cytochrome c oxidase subunit I)
- ATPsyngamma (ATP synthase, gamma subunit)
- mt:ND4L (mitochondrial NADH-ubiquinone oxidoreductase chain 4L)
- COX4 (Cytochrome c oxidase subunit 4)
- Cyt-c-p (Cytochrome c proximal)
- ND-MLRQ (NADH dehydrogenase (ubiquinone) MLRQ subunit)
- ATPsynF (ATP synthase, subunit F)
- mt:ATPase6 (mitochondrial ATPase subunit 6)
- COX5A (Cytochrome c oxidase subunit 5A)
- ND-B8 (NADH dehydrogenase (ubiquinone) B8 subunit)
- ATPsynB (ATP synthase, subunit B)
- ND-23 (NADH dehydrogenase (ubiquinone) 23 kDa subunit)
- ND-B14 (NADH dehydrogenase (ubiquinone) B14 subunit)
- ND-51 (NADH dehydrogenase (ubiquinone) 51 kDa subunit)
- SdhD (Succinate dehydrogenase, subunit D)
- ND-B12 (NADH dehydrogenase (ubiquinone) B12 subunit)
- SdhA (Succinate dehydrogenase, subunit A (flavoprotein))
- NdufA3 (NADH:ubiquinone oxidoreductase subunit A3)
- mt:CoIII (mitochondrial Cytochrome c oxidase subunit III)
- NdufV3 (NADH:ubiquinone oxidoreductase subunit V3)
- ND-42 (NADH dehydrogenase (ubiquinone) 42 kDa subunit)
- mt:ND4 (mitochondrial NADH-ubiquinone oxidoreductase chain 4)
- UQCR-C2 (Ubiquinol-cytochrome c reductase core protein 2)
- ox (oxen)
- mt:ATPase8 (mitochondrial ATPase subunit 8)
- COX7C (Cytochrome c oxidase subunit 7C)
- COX6B (Cytochrome c oxidase subunit 6B)
- ND-B17.2 (NADH dehydrogenase (ubiquinone) B17.2 subunit)
- mt:ND2 (mitochondrial NADH-ubiquinone oxidoreductase chain 2)
- ATPsyndelta (ATP synthase, delta subunit)
- ND-PDSW (NADH dehydrogenase (ubiquinone) PDSW subunit)
- ND-SGDH (NADH dehydrogenase (ubiquinone) SGDH subunit)
- COX7A (Cytochrome c oxidase subunit 7A)
- mt:ND5 (mitochondrial NADH-ubiquinone oxidoreductase chain 5)
- mt:ND6 (mitochondrial NADH-ubiquinone oxidoreductase chain 6)
- ND-B22 (NADH dehydrogenase (ubiquinone) B22 subunit)

Pathway: Energy metabolism (ENERM)
Identifier: FBgg0002136
Child terms with annotated genes: Tricarboxylic acid (tca) cycle (TCACY) (17); Malate-aspartate shuttle (MALSH) (6); Pyruvate decarboxylation to acetyl-coa (PYRCOA) (10); Glycerophosphate shuttle (GLPSH) (3); Oxidative phosphorylation (OXPATP) (89)
